Organism: Danio rerio
Source: FishEnrichr library GO Biological Process GeneRIF Predicted zscore
Set type: genes predicted for the term from their co-expression with genes already linked to it

Genes (94):
- ackr3b (atypical chemokine receptor 3b)
- acvrl1 (activin A receptor like type 1)
- ajuba (ajuba LIM protein)
- akt2 (AKT serine/threonine kinase 2)
- amotl2a (angiomotin like 2a)
- atp1a1a.2 (ATPase Na+/K+ transporting subunit alpha 1a, tandem duplicate 2)
- canx (calnexin)
- cav1 (caveolin 1)
- cd2ap (CD2 associated protein)
- clcn2c (chloride voltage-gated channel 2c)
- col12a1a (collagen, type XII, alpha 1a)
- col12a1b (collagen, type XII, alpha 1b)
- col18a1a (collagen type XVIII alpha 1 chain a)
- col1a1a (collagen, type I, alpha 1a)
- col1a1b (collagen, type I, alpha 1b)
- col4a5 (collagen type IV alpha 5 chain)
- col4a6 (collagen, type IV, alpha 6)
- creb3l2 (cAMP responsive element binding protein 3 like 2)
- csad (cysteine sulfinic acid decarboxylase)
- csnk1da (casein kinase 1, delta a)
- ctnna1 (catenin alpha 1)
- ctsk (cathepsin K)
- cxcl12a (C-X-C motif chemokine ligand 12a)
- dlc (deltaC)
- dusp6 (dual specificity phosphatase 6)
- ehd1b (EH domain containing 1b)
- ephb4b (eph receptor B4b)
- erbb2 (erb-b2 receptor tyrosine kinase 2)
- erbb3a (erb-b2 receptor tyrosine kinase 3a)
- erbb3b (erb-b2 receptor tyrosine kinase 3b)
- fgfr1a (fibroblast growth factor receptor 1a)
- foxi3a (forkhead box I3a)
- foxq1a (forkhead box Q1a)
- foxq1b (forkhead box Q1b)
- fzd2 (frizzled class receptor 2)
- gata3 (GATA binding protein 3)
- gcm2 (GCM transcription factor 2)
- grhl1 (grainyhead like transcription factor 1)
- grna (granulin a)
- havcr1 (hepatitis A virus cellular receptor 1)
- hoxb8a (homeobox B8a)
- hspg2 (heparan sulfate proteoglycan 2)
- ifi30a (IFI30 lysosomal thiol reductase a)
- inppl1a (inositol polyphosphate phosphatase like 1a)
- itgb1a (integrin subunit beta 1a)
- jupa (junction plakoglobin a)
- kitlga (kit ligand a)
- krt8 (keratin 8)
- lamb1a (laminin subunit beta 1a)
- lum (lumican)
- lyn (LYN proto-oncogene, Src family tyrosine kinase)
- mafba (MAF bZIP transcription factor Ba)
- mcamb (melanoma cell adhesion molecule b)
- met (MET proto-oncogene, receptor tyrosine kinase)
- mmp14b (matrix metallopeptidase 14b (membrane-inserted))
- mmp2 (matrix metallopeptidase 2)
- mpeg1.1 (macrophage expressed 1, tandem duplicate 1)
- mybpc1 (myosin binding protein C1)
- myh9a (myosin, heavy chain 9a, non-muscle)
- myo1cb (myosin Ic, paralog b)
- net1 (neuroepithelial cell transforming 1)
- npc1 (Niemann-Pick disease, type C1)
- pak2a (p21 protein (Cdc42/Rac)-activated kinase 2a)
- pax9 (paired box 9)
- pitpnaa (phosphatidylinositol transfer protein, alpha a)
- plod1a (procollagen-lysine, 2-oxoglutarate 5-dioxygenase 1a)
- plxnb2a.1 (plexin b2a, tandem duplicate 1)
- ppp2r3a (protein phosphatase 2, regulatory subunit B'', alpha)
- ptbp1a (polypyrimidine tract binding protein 1a)
- rab11a (RAB11a, member RAS oncogene family)
- rgs2 (regulator of G protein signaling 2)
- rock2a (rho-associated, coiled-coil containing protein kinase 2a)
- rpl5a (ribosomal protein L5a)
- satb2 (SATB homeobox 2)
- sdc2 (syndecan 2)
- slc12a10.2 (solute carrier family 12 member 10, tandem duplicate 2)
- slc12a3 (solute carrier family 12 member 3)
- slc20a1b (solute carrier family 20 member 1b)
- slc4a2a (solute carrier family 4 member 2a)
- slc7a7 (solute carrier family 7 member 7)
- slc9a3.2 (solute carrier family 9 member A3, tandem duplicate 2)
- sparc (secreted protein, acidic, cysteine-rich (osteonectin))
- stat3 (signal transducer and activator of transcription 3 (acute-phase response factor))
- tbx2b (T-box transcription factor 2b)
- thbs4b (thrombospondin 4b)
- tnfrsf1a (tumor necrosis factor receptor superfamily, member 1a)
- tp53bp2a (tumor protein p53 binding protein, 2a)
- vclb (vinculin b)
- vdac2 (voltage-dependent anion channel 2)
- vwa2 (von Willebrand factor A domain containing 2)
- wls (Wnt ligand secretion mediator)
- wnt5b (wingless-type MMTV integration site family, member 5b)
- yap1 (Yes1 associated transcriptional regulator)
- ybx1 (Y box binding protein 1)

Gene list: cellular calcium ion homeostasis (GO:0006874)
